basal part of cell
Mus musculus, Gene Ontology annotations

The region of a cell situated near the base. For example, in a polarized epithelial cell, the basal surface rests on the basal lamina that separates the epithelium from other tissue.

Identifier: GO:0045178
Parent terms: is a cellular anatomical structure
Child terms with annotated genes: basal plasma membrane (346); basal cortex (7); basolateral part of cell (4)
Aspect: cellular component
Further genes annotated only to more specific terms: 347
Evidence codes: IDA direct assay; IEA electronic annotation; ISO sequence orthology

Genes annotated directly (21):
- Adcy10 (adenylate cyclase 10): located in, ISO
- Cldn11 (claudin 11): located in, IDA PMID:23789093
- Clrn1 (clarin 1): located in, IDA (part of cochlear inner hair cell; part of organ of Corti) PMID:19539019; IDA (part of cochlear outer hair cell; part of organ of Corti) PMID:19539019
- Edn1 (endothelin 1): located in, ISO; IEA
- Eppk1 (epiplakin 1): located in, IDA PMID:23599337
- Fap (fibroblast activation protein): located in, IDA (part of epithelial cell; part of trunk somite) PMID:24038871
- Gkn2 (gastrokine 2): located in, IDA (part of extraembryonic endoderm) PMID:25290738
- Hfe (homeostatic iron regulator): located in, IEA; ISO
- Homer3 (homer scaffolding protein 3): located in, IDA (part of pancreatic acinar cell; part of pancreatic acinus) PMID:12860966
- Itga1 (integrin alpha 1): located in, IDA (part of metanephros) PMID:11767049
- Itga2 (integrin alpha 2): located in, IDA (part of metanephros) PMID:11767049
- Itga6 (integrin alpha 6): located in, IDA (part of metanephros) PMID:11767049
- Kcnq1 (potassium voltage-gated channel, subfamily Q, member 1): located in, IEA
- Krt14 (keratin 14): located in, IDA PMID:23599337
- Mpp4 (membrane protein, palmitoylated 4 (MAGUK p55 subfamily member 4)): located in, IDA (part of cone cell pedicle) PMID:15914641
- Otof (otoferlin): located in, ISO
- Prcp (prolylcarboxypeptidase (angiotensinase C)): located in, IDA (part of epithelial cell of proximal tubule) PMID:21297000
- Reg1 (regenerating islet-derived 1): located in, ISO; IEA
- Slc11a2 (solute carrier family 11 (proton-coupled divalent metal ion transporters), member 2): located in, IEA; ISO
- Trf (transferrin): located in, IEA; ISO
- Vamp8 (vesicle-associated membrane protein 8): located in, IDA PMID:18535671
